Organism: Homo sapiens
Source: DrugCentral

Targets (8):
- GRIN3A (glutamate ionotropic receptor NMDA type subunit 3A): ion channel
- KCNH2 (potassium voltage-gated channel subfamily H member 2): blocker; pIC50 4.3; ion channel
- KCNN1 (potassium calcium-activated channel subfamily N member 1): activator; pEC50 4.68; ion channel
- KCNN3 (potassium calcium-activated channel subfamily N member 3): activator; pEC50 4.9; ion channel
- KCNN4 (potassium calcium-activated channel subfamily N member 4): activator; pIC50 5.7; ion channel
- SCN5A (sodium voltage-gated channel alpha subunit 5): blocker; mechanism of action; ion channel
- SLC6A2 (solute carrier family 6 member 2): pKi 5.765; transporter
- TRPC5 (transient receptor potential cation channel subfamily C member 5): activator; pEC50 5.04; ion channel

Compound: riluzole
